Phenotype: Increased circulating T4 concentration
Species: Homo sapiens
Database: Human Phenotype Ontology gene annotations
Description: An elevation above the normal concentration of thyroxine in the blood. Thyroxine (also known as T4) is the main hormone secreted by the thyroid gland into the blood. It can be converted into the active form triiodothyronine (also known as T3).
Identifier: HP:0031506
Synonyms: Increased circulating T4 level; Increased circulating thyroxine level
Parent terms: is a Abnormal circulating T4 concentration

Genes with this phenotype in their diseases (4):
- KCNJ18 (potassium inwardly rectifying channel subfamily J member 18): thyrotoxic periodic paralysis, susceptibility to, 2 (OMIM:613239, 2/2)
- SECISBP2 (SECIS binding protein 2): Short stature-delayed bone age due to thyroid hormone metabolism deficiency (ORPHA:171706, frequent); thyroid hormone metabolism, abnormal 1 (OMIM:609698, 4/4)
- THRB (thyroid hormone receptor beta): thyroid hormone resistance, generalized, autosomal recessive (OMIM:274300, 1/1)
- TSHR (thyroid stimulating hormone receptor): familial hyperthyroidism due to mutations in TSH receptor (OMIM:609152, 1/1); familial gestational hyperthyroidism (OMIM:603373, 1/1)
